Organism: Homo sapiens
Source: Human Phenotype Ontology gene annotations

Genes with this phenotype in their diseases (1):
- FOCAD (focadhesin): liver disease, severe congenital (OMIM:619991, 1/14)

Phenotype: Alpha-aminobutyric aciduria
Increased amount of alpha-aminobutyric acid in the urine.
Identifier: HP:0025631
Parent terms: is a Elevated urinary carboxylic acid
